Transcription factor: TCF7 (transcription factor 7)
Species: Homo sapiens
Database: ChEA3, GTEx co-expression library
Content: the 300 genes whose expression follows the factor's most closely across GTEx samples

Co-expressed genes (299):
LCK, UBASH3A, CD6, SIRPG, CD96, TRAF3IP3, ICOS, DENND1C, IL2RG, CARD11, HSH2D, CD3E, CD40LG, RASAL3, ITK, CD2, TIGIT, CD3G, IKZF1, CD37, PCED1B-AS1, LY9, IL12RB1, TBC1D10C, ARHGAP45,
CD5, TRAT1, KCNA3, LINC00402, LINC00861, ITGAL, ZAP70, PTPRCAP, CD28, CCR4, NLRC3, RUNX3, CD3D, AKNA, TAGAP, ACAP1, RHOH, PATL2, SLAMF6, LIMD2, SCML4, TXK, APOBEC3D, SASH3, MYO1G,
INPP5D, GRAP2, SIT1, CD247, PYHIN1, ZNF831, PTPN7, SLFN12L, RAC2, SKAP1, ANXA2R, CD244, DOCK2, ITGB7, DEF6, TMC8, TBX21, PIK3CD, STK10, SHISAL2A, CD8B, CXCR5, P2RY8, SNX20, STK4,
DENND2D, ZC3H12D, LTB, HCST, FMNL1, TSPOAP1-AS1, SP140, GRAP, CYTIP, MDS2, PIK3R5, FCMR, MAP4K1, LINC02273, IL2RB, WIPF1, ARHGEF1, CD7, CXCR3, HLA-B, ARHGAP30, NCR3, THEMIS, SIPA1, GPR171,
ARHGAP4, APOBEC3G, ITGB2-AS1, ABI3, PLEK, SAMD3, RHOF, DOK2, IL27RA, GPR132, CORO7, LINC02325, RUBCNL, KLRK1, ADGRG5, GZMM, ZBP1, GNGT2, IL24, PARVG, ISG20, LINC00426, LCP2, LSP1, PTPN22,
CORO1A, TSPAN32, PTPN6, FERMT3, SEPTIN1, RINL, FOXP3, ZNF101, LAX1, NFKBID, SH2D1A, SH2D2A, GZMK, RNF166, LINC02481, VAV1, FASLG, CD300A, SP110, MFNG, LEF1, TMC6, GFI1, SLA2, LAPTM5,
MAP4K2, ADAM8, HLA-A, CD52, CD27, GMIP, GPR174, CTLA4, KLRB1, FCRL6, PLCB2, GRK6, NRROS, TTC24, KLRD1, GVINP1, TGFB1, TNFSF8, ARHGAP25, IL10RA, PSMB9, ARHGAP9, LINC01215, GPR65, ANKRD44,
CACNA1C-AS2, NLRC5, LYN, PSTPIP1, TMEM156, MICB, AOAH, C11orf21, CERKL, FGD3, PDCD1, TYK2, LINC00528, KLRG1, GPR18, CSK, CD300LB, PDE6G, CTSW, PSMB10, HBB, WAS, ZNF394, APOBEC3F, GPSM3,
NCF1, HBA2, FLT3LG, RELT, COTL1, SPNS3, MOB3A, PSD4, TMIGD2, CXorf38, STK17B, CCR5, PTPRC, HLA-DOB, CD101, CD8A, POU2F2, CD86, LY86, CASP8, GIMAP2, CD53, BTK, NKG7, CD160,
UCP2, TNFRSF9, ZNF80, NCR1, CYBA, SPN, UNC13D, KLHL6, PRF1, NUP210, RNASET2, SYTL3, NAPSB, IGFLR1, LAT2, GP5, CNPY3, CCR7, GZMB, LINC01891, CRLF3, LINC00954, SP140L, CCDC88C, RAB8A,
CYBB, ITGB2, FCN1, CYTH1, BIN2, KLHDC7B, RASGRP2, CXCR4, JAK3, FYB1, IL21R, THEMIS2, PILRA, STK17A, CDC42SE1, DOCK8, TNFRSF1B, PLCG2, P2RY10, IFNAR2, NCF1C, FXYD5, CEACAM3, HELB, CRTC2,
ARAP1, BCORP1, LINC02361, SYK, BATF, CNR2, NCKAP1L, PIK3CG, ARHGAP15, HCP5, UNC119, PCED1B, CTSS, IFI30, LPXN, MX2, PARP8, LINC02384, NCF1B, GPR25, DUSP2, APOBEC3H, LINC00649, HBD
